# medium-chain fatty acid biosynthetic process

Organism: Xenopus laevis
Source: Gene Ontology annotations
Aspect: biological process
Evidence codes: IEA electronic annotation

The chemical reactions and pathways resulting in the formation of a medium-chain fatty acid. A medium-chain fatty acid has an aliphatic tail containing 6 to 12 carbons.

Genes annotated directly (1):
- olah.L (oleoyl-ACP hydrolase L homeolog): acts upstream of or within, IEA

Identifier: GO:0051792
Synonyms: medium chain fatty acid biosynthesis; medium chain fatty acid biosynthetic process; medium-chain fatty acid anabolism; medium-chain fatty acid biosynthesis; medium-chain fatty acid formation; medium-chain fatty acid synthesis
Parent terms: is a fatty acid biosynthetic process; is a medium-chain fatty acid metabolic process
